Organism: Homo sapiens
Source: ChEA3 tissue library, endocrine glands
Content: genes co-expressed with the factor in samples of this tissue

Co-expressed genes (300):
GOLGA5, SMARCA5, TECTA, IMPACT, ZNF510, RBAK, GTF2A1, CSDE1, BIVM-ERCC5, AP3B1, FBXL5, TRMT1L, TENT2, FIP1L1, CCDC47, ZNF559-ZNF177, DHX40, DROSHA, PHKB, FAM114A2, COG6, LIMCH1, VPS36, CCDC25, SEC23B,
CHD4, FBXO38, CCDC191, TDRD7, TMEM59, TFCP2, LYG1, INTS10, GTF3C3, ZNF607, RAP1A, RP11-835E18.4, RHOT1, PPP2R5E, ZBTB14, CASC3, USO1, BSDC1, SIPA1L1, RALGAPB, SLC29A2, BMP6, CD46, SETD3, PJA2,
ZNF30, THRAP3, USP40, VTI1BP1, USP47, CTPS2, MBTPS1, RASAL1, NEK11, PRUNE1, RPRD1A, TTC3, MSH3, PTPRA, IFT54, ZNF182, IPO8, MYRIP, CMTR1, CANX, PEX7, PRRG2, PRKAR1A, ZKSCAN8P1, SLC30A9,
CEP290, TAX1BP1, TMEM87A, ODAM, TM9SF2, METTL4, PIGO, MORN1, GLRA4, CNTN3, SEMA5B, SKIC3, USP33, KTN1, CTD-2027I19.2, ZNF189, ZMYM3, LMBRD2, ADHFE1, TMEM232, TBC1D19, TRAPPC11, ZNF597, SEL1L, SOS1,
USP16, ACTR8, PDIA6, SLC2A9, CAST, GALNT1, KIAA0232, ING4, SH3GLB1, CRHR2, KAT14, ZCCHC14, URI1, NUDT12, HERC6, MAT2B, ATP6AP2, DDX23, ARB2A, ZMYND11, MBTPS2, SMYD3, EPHX2, MAP4K3, DDX24,
CRYZ, PRRC1, VWA8, DPP8, ANKDD1B, TRAPPC13, ATP2C1, KDM1B, STX17, NDST2, ELAPOR2, AMD1P3, REPS1, BBX, CEP70, GPD1L, CBLC, ADGRL2, ARPC4-TTLL3, SELENOV, USP25, DDRGK1, HNRNPUL2-BSCL2, GYG2, MIOS,
MANBA, GSK3B, TM9SF3, NT5C3AP1, KLHL12, MTR, AGL, OPN1SW, MSH2, SLC25A3, KIAA0319L, NRG3, SUCO, BLTP2, ZNF33B, SEC63, GLS2, SLC44A3, ALDH5A1, SLC25A12, RBM11, FUBP3, SECISBP2, MACO1, ZNF221,
RMP64, RNF13, SMARCAD1, COL4A5, RTF2, TTC13, ERMP1, GOLGA1, EIF4G3, PEX1, SORT1, MTMR4, PRR14L, TMCC1, DRC10, FAM13B, LARP4P, FLNB, GLG1, MARF1, PTGES3P1, PCYOX1L, SMARCA1, NME5, CHD6,
CLEC5A, ASB14, HNRNPDL, ATRN, SLAIN1, CCNG1, FOCAD, SPINK5, PKD2, AREL1, ELAVL4, OPN4, PACSIN2, UGP2, SPATA7, RGS6, PFKM, SLC6A12, ACP2, CCNC, ZNF287, LRBA, ABCD3, BBOX1, ADGRF5P1,
TLE6, TSKS, CYP3A7-CYP3A51P, TSTD2, NEMP2, IGF1R, SMARCC1, SLC44A1, AKAP11, LRRC23, IBTK, CBR4, NBR1, AMIGO1, THSD7B, PIK3CA, TASOR, RIBC1, AIMP1, RP5-874C20.8, PTPN20, TMED8, ERLIN2, HTATIP2, MPP7,
CTNNA1, NARS1, CPQ, SPATA9, PEX3, ANKRD26, ART5, FARP1, STAG2, MITF, GOLGB1, PDE1A, SBK3, ZSWIM5, RPTOR, ASGR2, MAGI1, SCMH1, COL25A1, ZNF41, NUB1, PPP1R9A, EVC2, MGAT5, ZNF658,
SLC46A3, SH2D4B, CFAP61, FBXO42, TOP2B, ZNF589, KEAP1, GPR32, VAPB, CYP7B1, RP11-443P15.2, SLC39A6, C9orf43, CUTC, MFN2, TMLHE, RP11-296A16.1, UPF2, PROC, ECSCR, DBX2, PAFAH1B1, ZNF658B, DIPK1A, ZFP2

Transcription factor: ZNF229 (zinc finger protein 229)
